Organism: Homo sapiens
Source: Enrichr library BioPlex 2017
Set type: proteins that physically interact with the named protein or belong to its complex
Resource: http://bioplex.hms.harvard.edu/

Genes (17):
- RAB5IF (RAB5 interacting factor)
- FAM114A2 (family with sequence similarity 114 member A2)
- SUSD3 (sushi domain containing 3)
- GALC (galactosylceramidase)
- PTER (phosphotriesterase related)
- SLC39A11 (solute carrier family 39 member 11)
- NEDD4L (NEDD4 like E3 ubiquitin protein ligase)
- CUEDC1 (CUE domain containing 1)
- WWP2 (WW domain containing E3 ubiquitin protein ligase 2)
- PDCD4 (programmed cell death 4)
- HECW2 (HECT, C2 and WW domain containing E3 ubiquitin protein ligase 2)
- TTI1 (TELO2 interacting protein 1)
- HSPA12A (heat shock protein family A (Hsp70) member 12A)
- ITCH (itchy E3 ubiquitin protein ligase)
- NEDD4 (NEDD4 E3 ubiquitin protein ligase)
- WWP1 (WW domain containing E3 ubiquitin protein ligase 1)
- FNDC3A (fibronectin type III domain containing 3A)

Gene set: TMEM51
